lymph gland primordium
Drosophila melanogaster, Alliance of Genome Resources curated wild-type expression

A(n) primordium that develops into some embryonic/larval lymph gland. It develops from some cardiogenic mesoderm.

Identifier: FBbt:00005467
Parent terms: is a developing embryonic structure; is a circulatory system primordium; is a trunk mesoderm derivative; part of dorsal closure embryo

Genes expressed here (9):
- ytr (yantar): (embryonic stage 14, RNA in situ) PMID:15302597
- Prx2 (Peroxiredoxin 2): (embryonic stage 11, RNA in situ); (embryonic stage 12, RNA in situ)
- rept (reptin): (embryonic stage 11, RNA in situ); (embryonic stage 12, RNA in situ)
- kn (knot): (embryonic stage 15, immunohistochemistry) PMID:15314643; (embryonic stage 13, immunohistochemistry) PMID:15314643; 1 more
- odd (odd skipped): (embryonic stage 11, RNA in situ); (embryonic stage 14, immunohistochemistry) PMID:19460351; 2 more
- Hand (hand): (embryonic stage 14, RNA in situ) PMID:12424518; (embryonic stage 13, RNA in situ) PMID:12424518
- srp (serpent): (embryonic stage 11, RNA in situ); (embryonic stage 12, RNA in situ)
- Sdc (Syndecan): (embryonic stage 11, RNA in situ); (embryonic stage 12, RNA in situ)
- Tre1 (Trapped in endoderm 1): (embryonic stage 12, RNA in situ); (embryonic stage 11, RNA in situ)
